# RNA polyadenylation (GO:0043631)

Organism: Saccharomyces cerevisiae
Source: YeastEnrichr library GO Biological Process 2018
Set type: genes annotated to a Gene Ontology biological process

Genes (26):
- AIR2 (TRAMP complex RNA-binding subunit)
- AIR1 (TRAMP complex RNA-binding subunit)
- RNA15 (Rna15p)
- PAP1 (polynucleotide adenylyltransferase PAP1)
- FIR1 (Fir1p)
- SPT2 (Spt2p)
- YSH1 (cleavage polyadenylation factor subunit YSH1)
- CFT2 (cleavage polyadenylation factor subunit CFT2)
- PAP2 (non-canonical poly(A) polymerase PAP2)
- YTH1 (cleavage polyadenylation factor RNA-binding subunit YTH1)
- SSU72 (RNA polymerase II subunit A C-terminal domain phosphatase)
- PTA1 (RNA-processing protein PTA1)
- PCF11 (Pcf11p)
- CLP1 (cleavage polyadenylation factor subunit CLP1)
- NAB2 (mRNA-binding protein NAB2)
- PFS2 (cleavage polyadenylation factor subunit PFS2)
- MPE1 (cleavage polyadenylation factor subunit MPE1)
- RNA14 (cleavage polyadenylation factor subunit RNA14)
- SEN1 (DNA/RNA helicase SEN1)
- HRP1 (Hrp1p)
- IPA1 (putative polyadenylation protein)
- FIP1 (cleavage polyadenylation factor subunit FIP1)
- TRF5 (non-canonical poly(A) polymerase TRF5)
- MTR4 (ATP-dependent RNA helicase MTR4)
- CFT1 (cleavage/polyadenylation factor CFT1)
- PTI1 (cleavage polyadenylation factor subunit PTI1)
